Organism: Rattus norvegicus
Source: Gene Ontology annotations
Aspect: cellular component
Evidence codes: IBA biological aspect of ancestor; IDA direct assay; IEA electronic annotation; ISO sequence orthology; ISS sequence or structural similarity

Genes annotated directly (34):
- Insr (insulin receptor): located in, IDA (part of hippocampal neuron; part of external side of plasma membrane) PMID:19188609
- Atf4 (activating transcription factor 4): located in, IDA PMID:10924501
- Cacng8 (calcium voltage-gated channel auxiliary subunit gamma 8): located in, IDA PMID:24418105
- Reg1a (regenerating family member 1 alpha): located in, IDA PMID:22158612
- Kcnc1 (potassium voltage-gated channel subfamily C member 1): is active in, IBA | located in, IEA; ISO
- Kcnc3 (potassium voltage-gated channel subfamily C member 3): is active in, IBA | located in, ISO
- Hpca (hippocalcin): located in, IDA PMID:8233019
- Wls (Wnt ligand secretion mediator): located in, IDA PMID:22001156
- Mpp2 (MAGUK p55 scaffold protein 2): located in, ISO
- Gabarapl1 (GABA type A receptor associated protein like 1): located in, IDA PMID:16650615
- Xndc1n (XRCC1 N-terminal domain containing 1, N-terminal like): located in, ISO
- Grin2a (glutamate ionotropic receptor NMDA type subunit 2A): located in, IDA PMID:23678131
- Atp2b1: located in, IDA PMID:20575074
- Gabrg2 (gamma-aminobutyric acid type A receptor subunit gamma 2): is active in, IBA | located in, IDA PMID:15620359
- Ngfr (nerve growth factor receptor): located in, IDA PMID:9521535
- Thy1 (Thy-1 cell surface antigen): located in, IDA PMID:22479590
- Gria2 (glutamate ionotropic receptor AMPA type subunit 2): located in, IDA PMID:11931740
- Oprm1 (opioid receptor, mu 1): located in, IDA PMID:16194531
- Kcnb1 (potassium voltage-gated channel subfamily B member 1): is active in, IBA | located in, IDA PMID:14608003
- Cacna1d (calcium voltage-gated channel subunit alpha1 D): located in, IDA PMID:16706838
- Lamp5: located in, ISS; IEA; ISO
- Gria1 (glutamate ionotropic receptor AMPA type subunit 1): located in, IDA PMID:11931740; ISO
- Trpc2 (transient receptor potential cation channel subfamily C member 2): located in, ISO
- Hcn2 (hyperpolarization activated cyclic nucleotide gated potassium and sodium channel 2): located in, IDA PMID:23324324
- Gabra2 (gamma-aminobutyric acid type A receptor subunit alpha 2): is active in, IBA | located in, IDA PMID:15620359
- Palm (paralemmin): located in, IDA PMID:16847661
- Akap5 (A-kinase anchoring protein 5): is active in, IBA | located in, IDA PMID:15930126
- Grin1 (glutamate ionotropic receptor NMDA type subunit 1): located in, IDA PMID:15620359; IDA PMID:23678131
- Oprd1 (opioid receptor, delta 1): located in, IDA PMID:9183814
- Dagla (diacylglycerol lipase, alpha): is active in, IBA | located in, ISS; IEA; ISO
- Slc12a5 (solute carrier family 12 member 5): located in, IDA PMID:12967985
- Tacr3 (tachykinin receptor 3): located in, IDA PMID:16357093
- Hcn1 (hyperpolarization-activated cyclic nucleotide-gated potassium channel 1): located in, IDA PMID:23324324
- Sgce (sarcoglycan, epsilon): located in, ISS; ISO

Genes annotated directly: is active in, IBA (10):
Gabra5, Gabra3, Kcnc2, Gabra6, Gabra1, Kcnc4, Gabra4, Gabrg3, Gabrg1, Gabre

Shown not to apply (1):
- App (amyloid beta precursor protein): located in, ISO

Further genes annotated to more specific terms (14):
Atp2b2, Atp6ap2, Clcn2, Ddn, Drd1, Gper1, Icam5, Itga8, Ppp1r9b, Shisa6, Shisa7, Shisa9, Slc9a5, Trpv1

GO term: dendrite membrane
The portion of the plasma membrane surrounding a dendrite.
Identifier: GO:0032590
Parent terms: is a neuron projection membrane; part of dendrite
Child terms with annotated genes: dendritic spine membrane (21)
